# Pulmonary hypoplasia familial primary

Organism: Homo sapiens
Source: Enrichr library Rare Diseases GeneRIF Gene Lists
Set type: genes associated with a disease
Resource: https://www.ncbi.nlm.nih.gov/gene/about-generif

Genes (25):
HGF, EDNRA, ERBB2, DNAH9, PTEN, HNF1A, DAAM1, ERBB3, MYL4, SPAG1, RYR1, FOXP3, CSF2RA, TBX4, STAT3, BMPR2, EDNRB, EDN1, PLK4, SOCS3, PIK3CA, PARK7, ODAD1, MIR124-1, MTOR
